# PMC10286995-pone.0287133.s003.xlsx-Sheet1-The 336 Unique Proteins Pulled Down By The anti-Flag Antibody In The ORF-wt-transfected HCT116 Cells

Organism: Homo sapiens
Source: Enrichr library Rummagene signatures
Set type: gene sets mined from supplementary tables of open-access papers
Resource: https://rummagene.com/

Labelled down (338):
IPO4, PPFIA1, CCNK, EXD2, LRRC41, WDR24, POP7, DRG2, ABHD16A, MLST8, ZC2HC1A, CD59, ANKRD17, DYRK1A, RBM28, MAP7D1, TIMM23B, CCDC86, ERGIC2, DCAF13, LIG3, VAV2, RAB32, ARAF, ARHGEF2,
RAB21, NAXE, RFT1, RMI1, CSNK1G3, CPD, AIF1L, ZYX, ABR, TTC27, STK11IP, MRM1, HBE1, RCN2, MYO1E, PXDN, RING1, MYO1A, RAD50, MRPL30, COLGALT2, NUP43, AK4, KLF16, GNG5,
POLR1E, FAT3, UCK2, SH3PXD2B, PAWR, CREM, GNPDA1, GLB1, PPIF, RYR1, PBXIP1, BAIAP2L1, MRPL2, MEX3D, CLN6, TSEN34, CDK11B, UXT, MACROH2A2, PTPMT1, KATNA1, ZNF444, ATP12A, TRAF6, SPECC1,
NOMO1, SGPP1, IKBKG, ELOVL5, CREBRF, YIPF5, MRPS10, CEP104, PKP4, MRPS6, EXOC8, GALNT1, CNOT6, MRPS18C, NOLC1, VPS50, NDUFAF4, GTF2F2, ALKBH2, TMEM160, HUWE1, PLEKHG3, TOMM20, GRB7, MRPL41,
ZNF629, PKP2, INTS9, MVD, RBM12, NSMCE3, NOL11, ERCC3, RPS19BP1, VPS52, PARP12, RAB12, MTX3, SEC31A, TMEM87A, EXOSC2, FIG4, DCAF8, SH3GL1, S100A13, OOEP, SLC25A40, GLOD4, RPIA, ANO2,
MTARC2, SGSH, ZNF771, ARMC8, TM7SF2, AP1M1, AK4P3, LIG1, TFAM, STK4, LRRC7, SULT1A1, PALM, CUL4A, SULT1A2, GHITM, ANP32A, DOCK5, LPCAT2, CDC40, ATAT1, POP1, SRC, TBC1D17, SDF2L1,
RICTOR, RHOF, LRRC42, DPP3, FBXO7, MRPL54, CNTNAP4, ISY1-RAB43, GLE1, SULT1A3, STOM, DNMT1, WAPL, ACAD10, SUGP2, TMA7B, PAK1IP1, RIF1, MRE11, RANBP2, PHOSPHO1, PPP1R9A, MOB2, CTPS2, GNS,
NFKB1, IMP3, SOX21, STIM1, N4BP2, TIMM23, GLIPR2, APEX2, LSM6, SHROOM2, NADK, BCKDHA, MTG2, PBRM1, PIP4K2A, GCAT, CDC27, UTP20, CUX1, TXNL1, TRIM56, TAPBP, DHX57, MYO9B, WDHD1,
CUL3, MAP2K4, CNOT10, NOMO2, TASOR2, ARPC5, DRAP1, UTP11, MACF1, PMPCA, LRCH1, MAK16, ZC3H13, NDUFA11, ORC2, UTP4, FTSJ3, DNAJB4, SYT1, TCAF1, TAF6L, MED27, PLEKHA5, CORO2A, PIGT,
MELTF, HPF1, BCL7B, CLIP1, SUMO3, F5, COQ8A, NME6, ZNF687, KIFC1, MAD2L2, NPM3, MUTYH, RANBP9, SLC25A36, CDK11A, MEPCE, DOCK6, GNG5B, ZC3H8, SIN3A, PALM2AKAP2, MYCBP2, SRP72, ESD,
ZNF593, ZNF384, DST, PLP2, VPS16, LDB1, CUL2, CAPRIN2, SMG1, PWP1, COX7B, KNOP1, HMGN1, P4HA2, RABGGTB, RCBTB1, CALN1, HEATR3, SRSF11, CHMP1A, EXOSC5, SUZ12, TRAPPC4, EIF2A, NDUFB6,
CLPB, LRTM3, C2CD5, ZNF579, MICU1, NOMO3, MOB4, STIM2, LSS, UTRN, CASK, MRM3, ABI1, ZC3H10, GLMN, NBEAL2, RBIS, LRRC1, LAMTOR3, UBR3, RAB2B, CARMIL2, PRPS1, MPLKIP, TRUB1,
CAB39L, TMA7, PAXBP1, SLC25A19, YEATS4, RPTOR, RP2, GTF2E2, WDR74, ASCC2, PRKAA1, LAS1L, TNIK, MYH7B, MTTP, INTS5, GNL2, MTCL1, SULT1A4, PTPN9, AHCTF1, ISY1, PREB, KIF1B, PTGR3,
KDM3B, IGF2R, JCAD, TMOD2, PARD6B, RPRD1A, SCAF1, ANP32CP, SNX9, LRRC8E, KPNA4, NMT1, CTCF

Study: PMC10286995
